Phenotype: Refractory anemia with ringed sideroblasts
Species: Homo sapiens
Database: Human Phenotype Ontology gene annotations
Description: A type of myelodysplastic syndrome characterized by less than 5% myeloblasts in the bone marrow, but with 15% or greater red cell precursors in the marrow being abnormal iron-stuffed cells called ringed sideroblasts.
Identifier: HP:0004828
Synonyms: Myelodysplasia with sideroblastosis; Refractory anaemia with ringed sideroblasts
Parent terms: is a Abnormal erythroid lineage cell morphology; is a Single lineage myelodysplasia

Genes with this phenotype in their diseases (5):
- ERBB3 (erb-b2 receptor tyrosine kinase 3): Familial Erythroleukemia (OMIM:133180, 20/20)
- SF3B1 (splicing factor 3b subunit 1): Acquired idiopathic sideroblastic anemia (ORPHA:75564, very frequent)
- TET2 (tet methylcytosine dioxygenase 2): Acquired idiopathic sideroblastic anemia (ORPHA:75564, very frequent)
- HSPA9 (heat shock protein family A (Hsp70) member 9): autosomal dominant sideroblastic anemia (OMIM:182170)
- HSCB (HscB mitochondrial iron-sulfur cluster cochaperone): anemia, sideroblastic, 5 (OMIM:619523, 1/1)
